poly(A)-dependent snoRNA 3'-end processing
Canis lupus familiaris, Gene Ontology annotations

Any process involved in forming the mature 3' end of a snoRNA molecule linked to prior polyadenylation of the 3'-end of the precursor snoRNA.

Identifier: GO:0071051
Synonyms: polyadenylation-dependent snoRNA 3'-end processing
Parent terms: is a sno(s)RNA 3'-end processing
Aspect: biological process
Evidence codes: IBA biological aspect of ancestor; IEA electronic annotation

Genes annotated directly (2):
- EXOSC3 (exosome component 3): involved in, IEA
- EXOSC5 (exosome component 5): involved in, IEA

Genes annotated directly: involved in, IBA; IEA (4):
EXOSC10, EXOSC2, EXOSC4, EXOSC6
